GO term: plus-end-directed microtubule motor activity
Species: Xenopus laevis
Database: Gene Ontology annotations
Description: A motor activity that generates movement along a microtubule toward the plus end, driven by ATP hydrolysis.
Identifier: GO:0008574
Synonyms: ATP-dependent microtubule motor activity, plus-end-directed; ATP-dependent plus-end-directed microtubule motor activity; microtubule motor activity, plus-end-directed; plus-end-directed ATP-dependent microtubule motor activity
Parent terms: is a microtubule motor activity
Aspect: molecular function
Evidence codes: IEA electronic annotation; ISS sequence or structural similarity

Genes annotated directly (4):
- kif19.S (kinesin family member 19 S homeolog): enables, ISS
- kif1a.L (kinesin family member 1A L homeolog): enables, IEA
- kif1a.S (kinesin family member 1A S homeolog): enables, IEA
- kif1b.L (kinesin family member 1B L homeolog): enables, IEA
